cyclin/CDK positive transcription elongation factor complex
Homo sapiens, Enrichr library Jensen COMPARTMENTS

Set type: proteins located in a subcellular compartment
Resource: http://compartments.jensenlab.org/

Genes (161):
AEN, AFF1, AFF2, AFF3, AFF4, AIRE, APOBEC3C, ASCC3, ASH1L, BCL11B, BICRA, BRD2, BRD3, BRD4, BRDT, CAMK1D, CCNC, CCNH, CCNK, CCNT1, CCNT2, CD4, CDC73, CDK12, CDK13,
CDK2, CDK7, CDK8, CDK9, CIITA, CLEC14A, CSTF1, CTDP1, DEFA1, DEFA1B, DEFA3, DOT1L, ELL, ELL2, ELL3, EP300, EPX, FBXO11, FBXO3, FOS, GART, GATA1, GPN1, GRN, GTF2B,
GTF2F1, GTF2F2, H2BC21, H4C1, H4C11, H4C12, H4C13, H4C14, H4C15, H4C16, H4C2, H4C3, H4C4, H4C5, H4C6, H4C8, H4C9, HEXIM1, HEXIM2, HIC2, HNRNPA1, HSA-MIR-34A-5P, HSPA14, HSPA4, HTATSF1,
IKZF1, ILF3, IWS1, JAG2, JMJD6, KAT8, KMT2A, LARP7, LDB1, LDB2, LMO2, MATK, MC5R, MDFIC, MED23, MED26, MEPCE, MLLT1, MLLT10, MLLT3, MYC, MYOD1, NELFA, NELFE, NPM1,
NR3C1, NSD3, NUFIP1, NUP160, NUP188, NUP35, PAG1, PCF11, PCLAF, POLR2A, POLR2B, POLR2M, PPM1A, PPM1B, PPM1G, PPP1R10, PRDM14, RASGRF2, RBM23, RBM8A, RBPJ, RELA, RN7SK, RNF20, RPAP2,
SETD1A, SETD2, SETD7, SIRPA, SKP2, SNORD12C, SNORD30, SNORD31, SNW1, SP3, SRGN, SRSF1, SSU72, SUPT4H1, SUPT5H, SUPT6H, TAF1, TAF7, TBP, TCEA1, TCEA2, TCEA3, TEF, TNF, TOX3,
TP53, TPO, TRDMT1, TRH, TRIM22, TRIM28, TRRAP, WDR82, XRN2, ZNF512, ZNF639
